Transcription factor: ZNF75A (zinc finger protein 75A)
Species: Homo sapiens
Database: ChEA3, Enrichr query co-occurrence library
Content: the 300 genes that most often appear with the factor in gene lists submitted for enrichment analysis

Co-occurring genes (299):
EGR1, NCOA3, BHLHE40, PDPK1, COLEC11, HHAT, SERPINB8, PXDN, TIGD7, LRIG1, SMIM29, NIBAN1, DDIT3, DDR2, ZNF263, ZNF266, ZNF350, HOOK2, GDF15, ZNF83, MELTF, ZNF268, ZNF117, PCDHGA5, ZNF274,
GPNMB, FOXP1, KLHL24, ZNF140, BAZ2B, ZBTB4, FOS, THBS1, DDIT4, GNPDA1, SLFN5, FEM1C, ZNF331, FANCA, PRKCSH, HOOK1, JUNB, POLR1G, ANKRD12, ZNF302, PMAIP1, ATF3, KCNMB3, SRCAP, ZNF292,
KLF6, VSIG2, JUN, ID3, TNFAIP3, CADPS2, ZNF480, ZNF528, KLF4, RHOB, EFNA2, ZNF606, BCL6, ARHGAP42, NFIB, MRPS7, SOX4, ARRDC3, ZNF134, ZNF529, RORA, PCDHB16, OGT, POPDC1, ZNF605,
ZNF875, PPP1R15A, KRCC1, PCF11, CPEB4, MEF2C, LMO7, CELSR1, NRIP1, ZNF544, DHX8, STC2, DUSP12, ZNF585B, ZNF254, IL32, PBX1, ARRDC4, SGK1, DUSP5, ZNF12, SIPA1L2, LCOR, ZNF559, POLR1B,
ATF7IP2, MDM4, ANK3, PIK3R1, DOCK8, ZNF84, CDK6, BCL11A, PLK2, RUNX1, ZNF493, ZNF37A, LTBP1, IFIT1, TP53INP1, BIRC3, IFIT3, ZNF577, ZNF700, GADD45B, PRNP, MYC, NR3C1, KLF7, EXO5,
ITPR1, AURKB, ZFP3, HSPA1A, OGA, ZNF136, PLPPR3, IRS1, ZNF260, DCBLD2, ZNF441, HNRNPU, FNDC3B, MCM2, TRAF3, DLEC1, NLRC5, ETS1, ARID5B, PDE4D, JMY, ZNF226, ZNF91, CREBRF, CEBPB,
TXNIP, CPEB2, ETV6, SOX9, CXCL8, ZNF506, ZNF594, BMPR2, DMTF1, FUS, IL6ST, SCAF11, FAM13B, NEDD4L, ZFP28, PRSS23, BPTF, ZNF10, ZNF440, LIFR, ISG20, ID1, NR2F2, SESN3, NFKBIZ,
VEGFA, ZNF200, TRIM2, SHROOM3, CITED2, HIF1A, ABCC5, IFIT2, ZNF229, ATOSA, SLC43A2, STAT1, MGAM, ERRFI1, ZSCAN18, RELB, BRD2, ZNF382, ZNF227, ZNF615, ZNF426, ITM2C, FLNB, ZMYND8, KDM3A,
ADM, IRS2, LUC7L3, ID2, SAMD4A, NR1D2, ZNF680, NR4A1, SGK3, FRMD4A, KNTC1, TIA1, ASNS, CHD2, ZFP90, ZFP62, AHSA2P, PPP1R10, CD44, CYP21A2, BACH2, MLF2, SYTL2, NEURL1, TGIF1,
TP53, ZNF160, ZNF551, CCN2, ITPKB, MEGF6, BAG3, TSC22D3, ABCB1, CYP1B1, ZNF772, KLF12, PRRC2C, CCNT2, SLC7A11, GBP3, ANTXR2, CCND1, LDLR, DDX17, PARP9, KANK1, IFI6, HECA, CLIP1,
BMAL1, IRF7, MYO5A, CLK4, AHRR, DOCK9, ADCY9, MAPK8IP3, CDC42EP3, ZFP36L2, BAMBI, TFAP2A, ZNF701, TTC14, CCN1, MXD1, SOCS2, BRCA1, ELL2, CPAP, ST3GAL1, MALAT1, ZNF33B, RSRP1, ZNF681,
ZKSCAN1, CDKN1A, CFLAR, ITGA6, CPA4, LPAR1, ZFHX3, PLEKHG4, FYN, JADE2, YPEL2, OSER1, RFX3, ZNF43, CIRBP, BCL7A, ZNF276, RHOU, ZNF35, TIMP1, TOGARAM1, CAB39L, EP300, SATB1
